Hemangiomatosis
Homo sapiens, Human Phenotype Ontology gene annotations

Identifier: HP:0007461
Parent terms: is a Hemangioma
Child terms with annotated genes: Pulmonary capillary hemangiomatosis (4); Visceral angiomatosis (16)

Genes with this phenotype in their diseases (3):
- IDH2 (isocitrate dehydrogenase (NADP(+)) 2): Maffucci syndrome (ORPHA:163634, very frequent)
- RASA1 (RAS p21 protein activator 1): Parkes Weber syndrome (ORPHA:90307, very rare)
- IDH1 (isocitrate dehydrogenase (NADP(+)) 1): Maffucci syndrome (ORPHA:163634, very frequent)

Further genes annotated to more specific terms (18):
- ACVRL1 (activin A receptor like type 1)
- AKT1 (AKT serine/threonine kinase 1)
- CAPNS1 (calpain small subunit 1)
- CCND1 (cyclin D1)
- EIF2AK4 (eukaryotic translation initiation factor 2 alpha kinase 4)
- ENG (endoglin)
- FGFR1 (fibroblast growth factor receptor 1)
- FGFR2 (fibroblast growth factor receptor 2)
- GDF2 (growth differentiation factor 2)
- GNAQ (G protein subunit alpha q)
- KRAS (KRas proto-oncogene, GTPase)
- PIK3CA (phosphatidylinositol-4,5-bisphosphate 3-kinase catalytic subunit alpha)
- PTEN (phosphatase and tensin homolog)
- PTH1R (parathyroid hormone 1 receptor)
- SLC26A2 (solute carrier family 26 member 2)
- SMAD4 (SMAD family member 4)
- TEK (TEK receptor tyrosine kinase)
- VHL (von Hippel-Lindau tumor suppressor)
